Curated Gene Ontology annotations of one organism
Evidence codes: ISS sequence or structural similarity

mitochondrial inner membrane (cellular component, GO:0005743)
- MT-CO2 (Cytochrome c oxidase subunit 2): located in, ISS

respiratory chain complex IV (cellular component, GO:0045277)
- MT-CO2: part of, ISS

cytochrome-c oxidase activity (molecular function, GO:0004129)
- MT-CO2: enables, ISS; contributes to, ISS

Organism: Praomys jacksoni
